Gene set: Motor Cortex-cluster-VIP+ HS3ST3A1+ Layer 3-5 GABAergic Neuron
Species: Homo sapiens
Database: Enrichr library Azimuth 2023
Set type: marker genes of a cell type
Resource: https://azimuth.hubmapconsortium.org/

Genes (9):
UNC13C, PTHLH, HS3ST3A1, GRM8, VIP, THSD7B, CDH13, CHRNA2, IQGAP2
